HP_ABNORMAL_CELL_PROLIFERATION
Homo sapiens, MSigDB 2026.2.Hs, Human Phenotype Ontology

Abnormal cell proliferation. Any abnormality in the multiplication or reproduction of cells, which may result in the expansion of a cell population. []

Exact source: HP:0031377

Members (63):
- CARD11 (caspase recruitment domain family member 11)
- CD3E (CD3 epsilon subunit of T-cell receptor complex)
- PIK3CD (phosphatidylinositol-4,5-bisphosphate 3-kinase catalytic subunit delta)
- KLHDC8B (kelch domain containing 8B)
- RNU6ATAC (RNA, U6atac small nuclear)
- MAN2B2 (mannosidase alpha class 2B member 2)
- MALT1 (MALT1 paracaspase)
- NSMCE3 (NSE3 component of SMC5/6 complex)
- COPG1 (coat protein complex I subunit gamma 1)
- RELB (RELB proto-oncogene, NF-kB subunit)
- PNP (purine nucleoside phosphorylase)
- CTPS1 (CTP synthase 1)
- REL (REL proto-oncogene, NF-kB subunit)
- RAG2 (recombination activating 2)
- IRF4 (interferon regulatory factor 4)
- DOCK2 (dedicator of cytokinesis 2)
- PGM3 (phosphoglucomutase 3)
- TGFB1 (transforming growth factor beta 1)
- RASGRP1 (RAS guanyl releasing protein 1)
- JAK3 (Janus kinase 3)
- IKBKB (inhibitor of nuclear factor kappa B kinase subunit beta)
- MYD88 (MYD88 innate immune signal transduction adaptor)
- DCLRE1C (DNA cross-link repair 1C)
- ITPR3 (inositol 1,4,5-trisphosphate receptor type 3)
- LIG1 (DNA ligase 1)
- IL2RG (interleukin 2 receptor subunit gamma)
- WAS (WASP actin nucleation promoting factor)
- LCP2 (lymphocyte cytosolic protein 2)
- NHEJ1 (non-homologous end joining factor 1)
- RAC2 (Rac family small GTPase 2)
- LAT (linker for activation of T cells)
- BCL11B (BCL11 transcription factor B)
- CD247 (CD247 molecule)
- MGAT2 (alpha-1,6-mannosyl-glycoprotein 2-beta-N-acetylglucosaminyltransferase)
- FOXN1 (forkhead box N1)
- AK2 (adenylate kinase 2)
- RMRP (RNA component of mitochondrial RNA processing endoribonuclease)
- PTPRC (protein tyrosine phosphatase receptor type C)
- MRTFA (myocardin related transcription factor A)
- PTCRA (pre T cell antigen receptor alpha)
- WIPF1 (WAS/WASL interacting protein family member 1)
- DEF6 (DEF6 guanine nucleotide exchange factor)
- CD27 (CD27 molecule)
- SYK (spleen associated tyrosine kinase)
- TTC7A (tetratricopeptide repeat domain 7A)
- IL2RA (interleukin 2 receptor subunit alpha)
- TNFRSF9 (TNF receptor superfamily member 9)
- ZAP70 (zeta chain of T cell receptor associated protein kinase 70)
- RFXAP (regulatory factor X associated protein)
- SLF2 (SMC5/6 complex localization factor 2)
- CIITA (class II major histocompatibility complex transactivator)
- IL7R (interleukin 7 receptor)
- KNSTRN (kinetochore localized astrin (SPAG5) binding protein)
- RAG1 (recombination activating 1)
- TOP2B (DNA topoisomerase II beta)
- RNF31 (ring finger protein 31)
- STAT1 (signal transducer and activator of transcription 1)
- RFXANK (regulatory factor X associated ankyrin containing protein)
- IKBKG (inhibitor of nuclear factor kappa B kinase regulatory subunit gamma)
- RFX5 (regulatory factor X5)
- MCM10 (minichromosome maintenance 10 replication initiation factor)
- CD3D (CD3 delta subunit of T-cell receptor complex)
- EXTL3 (exostosin like glycosyltransferase 3)
